# GOBP_CELLULAR_RESPONSE_TO_CHOLESTEROL

Organism: Mus musculus
Source: MSigDB 2026.2.Mm, GO biological process

cellular response to cholesterol

Members (16):
- Abca1 (ATP-binding cassette, sub-family A member 1)
- Ces1a (carboxylesterase 1A)
- Ces1e (carboxylesterase 1E)
- Ces1f (carboxylesterase 1F)
- Cyp7a1 (cytochrome P450, family 7, subfamily a, polypeptide 1)
- Dag1 (dystroglycan 1)
- Gpld1 (glycosylphosphatidylinositol specific phospholipase D1)
- Gpr155 (G protein-coupled receptor 155)
- Inhba (inhibin beta-A)
- Inhbb (inhibin beta-B)
- Lrp6 (low density lipoprotein receptor-related protein 6)
- Mlc1 (megalencephalic leukoencephalopathy with subcortical cysts 1 homolog (human))
- Nfe2l1 (nuclear factor, erythroid derived 2,-like 1)
- Osbpl7 (oxysterol binding protein-like 7)
- Ptch1 (patched 1)
- Smo (smoothened, frizzled class receptor)

Exact source: GO:0071397
